Organism: Homo sapiens
Source: ChEA3 tissue library, retina
Content: genes co-expressed with the factor in samples of this tissue

Co-expressed genes (300):
TET1, RGS22, THAP12P2, CRB1, HES5, ANKRD36, RP11-768G7.1, ADGRL3, NBEA, CTC-303L1.1, RPL17P19, AP000857.2, GXYLT1P3, SUGT1, RP11-598O12.1, PRDM13, FRYL, PCM1, RP11-712B9.6, RP11-183E9.2, RP11-317F20.2, BAZ2B, RIMBP3C, STON1-GTF2A1L, SNTG1,
HMGB1P41, RP11-759A9.2, AC073109.2, AC004945.1, RP11-20I6.1, ZNF292, MRPS21P3, DACT2, PGAM1P9, RP3-406A7.5, ANKRD36C, AC145141.1, IFNK, BLTP1, RP11-131K17.1, PCDHGB9P, RPL7L1P8, SPINK7, RP11-112L18.1, RP11-342L8.2, RP11-648L3.1, PCDH9, RPS20P5, WDFY3, H4C6,
FAT3, RP5-837I24.1, ZBTB20, RP11-87N24.1, RP1-28C20.1, ZNF644, GRM8, RP11-95P9.1, DNAJA1P5, ERCC6L2, RP11-98H4.4, RP11-373N22.4, CTD-2530H12.5, RP11-408A13.2, VENTXP7, AC007312.3, ALMS1P1, RPS3AP42, NPM1P41, ACVR2A, SCAND3P1, FAHD2P1, RP5-837I24.5, BTF3P12, ST13P20,
RP11-98H4.1, CCDC89, CTB-179I1.2, CHD7, RP11-57B24.2, TH, CTB-179I1.1, RP11-482L11.1, CENPC, RP11-203L2.3, PHB1P13, ST18, RP11-311B14.1, RP11-82O2.2, PCDHGB8P, LRRTM3, GS1-165B14.2, RPL21P32, ZNF385D, AC006994.1, MEIS1, BIRC6, ELP4, RP11-20P5.2, ANKRD26P4,
YBX1P3, NAT8, RP11-116O11.2, ADGRV1, RP11-10G15.4, PTPN4, AP000925.2, MEGF10, HMBOX1, TTC23L, ZNF484, GJE1, RP11-486G15.1, ECEL1, HMGN2P30, RP11-616L12.4, ZXDC, ILF2P1, RP11-606P2.1, RP11-428L21.2, NECAP1P2, PHB1P7, TPTE2P5, RNF180, RP11-780M14.1,
TRDMT1, CSRNP3, RP1-209B5.2, RP11-621K7.1, EIF4EP3, RP11-665C14.1, RP11-144C15.1, ANGPTL1, TTC21B, TIGD3, OTUD4P1, ZEB2, MED28P8, ATRNL1, RP11-144C15.2, PSAPL1, JKAMPP1, PGBD4P3, CTAGE14P, HADHAP1, RP11-174F8.1, ADGRB3, RP11-744O11.2, RP11-441M10.1, HDAC9,
RP11-521A24.1, AC130709.1, SLC2A3P2, RP11-154D3.1, OR9R1P, RP11-70K10.2, ATP6V1G1P4, REPS1, NKD2, KCNA3, RP11-351I21.7, RP11-218C23.1, RORB, PTPRG, CTD-2146O16.1, RP11-108M11.3, SMLR1, CFL1P7, NOTCH1, ZNF638, AC000374.1, RP1-134O19.3, RP11-485C11.1, FOXP2, SAMM50P1,
POU2F1, RP11-46A10.6, BOLA2P3, SNRPGP18, ACTG1P18, SLCO5A1, CBX5P1, DDX10P1, NDUFB4P6, AC006195.2, DISP3, FNTAP2, GAPDHP42, PRRT4, RP11-15B24.3, CTD-2119L1.1, PHF3, LRGUK, ZNF608, KMT2C, RP11-299A16.1, CXCR6, RP11-57B24.1, PHIP, GRIA4,
CHAT, ARID2, KCTD10P1, RP11-111F5.6, LFNG, GUSBP9, ANKS1B, SSBP2, RPL18P10, RP3-465N24.5, OR9A2, NDUFB11P1, MAGI3, RP11-174C7.3, TNRC18P1, H1-2, TBCAP2, AC019070.1, RP11-61K20.1, EEPD1, LIPT1P1, RP11-162G10.1, FGF8, MED12L, PCDHB19P,
RP3-354N19.3, SNX18P8, HDAC4, ATAD2B, SNRPEP8, DST, PCNAP1, GPR171, RP11-119F7.3, LY6H, ATP1B1P1, RP11-673D15.7, HNRNPDP2, SP4, RP11-65E10.1, AC007000.10, RP11-497H16.5, CTC-563A5.4, MRPL22P1, SNX18P4, ANKRD20A2P, STAG1, NEUROG3, RP11-307F22.2, ZNF398,
TACR1, FBXW7, ZIC1, RP4-730K3.3, HSPD1P14, FAM185A, BTNL2, TAS2R43, AC159540.14, RP11-974F13.5, PTPRQ, AP000889.1, RP11-852E15.1, KRT17P8, AC069063.2, THSD7A, PPP1R9A, HECW2, USP47, PCDHB3, ZNF354C, EQTN, ZBTB10, RPL39P29, ZNF678,
SUGT1P3, INSYN2A, TRIM13, CASTOR2, TSPYL6, RP11-74K11.1, FGD4, BTG1P1, RP11-1008M1.1, PCDHB4, N4BP2, GUSBP4, FIGNL2, RPS8P6, RP11-335E14.1, AMER2, NRXN1, CCNB2P1, RFX3, GPR22, RP11-393I2.2, NXPH2, ZNF704, MAGI2, FZD3

Transcription factor: HMX1 (H6 family homeobox 1)
